Gynecomastia
Homo sapiens, Harmonizome dataset DisGeNET Gene-Disease Associations

Link: https://www.disgenet.org/browser/0/1/0/C0018418
Set type: disease
Association: gene-disease associations curated from genetic association studies
Measurement: genetic association by data aggregation from genome-wide association and other genetic association studies

Genes (119):
CDH23, SPRY4, SDHD, EDIL3, ERMARD, HS6ST1, ZFPM2, SLC29A3, CYP11A1, CUL4B, FLRT3, KLLN, RSPO1, PIK3CA, FGFR1, AKT1, TP63, NR5A1, ZBTB20, RNF216, AR, ESR2, CGA, PROK2, CHD7,
PTEN, CGB8, HSD3B2, KIT, FMR1, INSR, FEZF1, SHBG, CCDC141, AIP, WDR11, CYP21A2, GNRHR, SEMA3E, KISS1R, CGB5, DMRT3, SMUG1, TRAM1, CYB5A, WT1, AGRP, VEGFA, FGF17, NR0B1,
NR3C2, WWOX, MEN1, FGF8, SLC52A3, SRA1, LHB, TMED7, LEPR, SDHB, ALMS1, AKT2, CGB3, VAMP7, COQ8A, STK11, SMCHD1, SOX10, SOX9, SEC23B, NSMF, GNRH1, HDAC8, SRY, BRCA2,
AXL, SEMA3A, PRL, RBM28, CYP11B1, CYP19A1, HOXD10, SDHC, PNPLA6, ARTN, HESX1, DUSP6, PHF6, TACR3, MAP3K1, MECP2, LHCGR, ESR1, SH3PXD2B, PROKR2, GPER1, IL17RD, CYP3A4, TICAM2, GATA4,
HFE, POLR3A, PARPBP, SLC52A2, CYP17A1, HPGD, LAS1L, FOLH1, LEP, DCC, KISS1, SLCO2A1, HSD17B3, TMED7-TICAM2, PGR, TAC3, POLR3B, ITGA3, ANOS1
